SRF H1HESC HG19
Homo sapiens, ChEA3, ENCODE ChIP-seq library

Content: genes bound by the factor in one ENCODE ChIP-seq experiment

Putative targets (968):
AP4B1, CIAO1, ANAPC10, GHITM, MIR4453HG, ZNF850, ROMO1, MAPK14, NARS1, DCAF5, SDHAF3, PTER, GADD45G, WASHC5, TRAPPC2, COPS4, PRUNE2, TMEM25, PRDM4, GCC1, NDUFV1, SURF6, VPS72, OGDH, USP16,
MARCHF5, DAPK3, ZC3H13, TMEM39A, ZNF26, BLOC1S5-TXNDC5, RAD52, JUNB, TAT, DHX33, BCL2L2, ARSK, CCT4, TUBGCP6, SRRD, XRN1, WDR74, TRUB1, DPY30, NUP155, PPIL4, ASCL1, PSD, TOPBP1, HSPA1L,
BAP1, PSME3, ELOC, NUP153, PARP2, PTP4A3, PPAN, EGR3, WWTR1-AS1, RAB11B, CFL1, SEC31A, NUP42, FAN1, CTCF, PEX1, P2RX2, RPL29, CBX8, SLC38A6, CAPZB, ZNF653, EGR1, NFX1, CHMP4A,
CIDECP1, KCNMB1, GOLGA1, TRAM1L1, CARM1, ADPRS, LAMC2, TBCCD1, EIF2B3, ATP9B, PALB2, TUG1, LPP, KLHDC10, NOM1, RRM1, SRF, ATRIP, DHRS1, IPO11, TRAF3IP2-AS1, SERP1, STMND1, RFC1, PRDM11,
LIMA1, GRK6, MEGF8, TUFT1, VPS18, PFAS, DHPS, DCUN1D3, BUD23, MRPL2, GPALPP1, VPS37A, SLFN13, ACTC1, ST7-AS1, CYP46A1, FERMT2, ZCCHC9, ZNF649, RND3, ACTG1, ZNF721, SNORD55, YWHAZ, UBALD1,
MRPS14, SNORA7A, RAD54L, DMAP1, RNASEH1, PLAA, TSR2, RABL3, NTAQ1, ARPC4, BRMS1, PRPF6, YTHDF2, RGS5, PRKAB2, AREL1, ATAD3A, PLOD1, EIF2A, MAP3K7, SNX16, DHX40, DNAJB12, RANBP6, PAK1IP1,
MIR4784, OXNAD1, EIF1AD, LRRC14, SNORA70, CAP1, RPLP2, NKX2-2, MTX1, FBXO15, MORF4L1, FBXO7, REXO4, MAPKBP1, BROX, GLB1L, CAVIN3, RPL9, RIF1, ING4, CDK11B, LMCD1, PPHLN1, NAA40, WDR24,
RPS6KA2, SENP5, BCL2L2-PABPN1, ZC3H3, MAP3K14, PLA2G15, MIR1236, ABCE1, TEX2, EIF2D, ACO2, ZNF548, TIMM21, PTPRCAP, CCDC59, TRMT1, PCNX3, PNPLA4, WFDC3, ZSWIM4, PEX10, HSP90B3P, DNAJB7, PHF5A, ELL2,
PKN2, RNF166, GTF3C2, STX18, PPP2R3B, PEX13, DPH1, TMEM183BP, ZEB1, SNRPC, FBXL15, DEGS1, EGR4, MIF4GD, TBX18, SPHK2, DENND1A, ICOSLG, CPPED1, SGTA, MED20, ACD, THEM4, VCL, MRPL55,
ZNF367, MIR3654, FOSL1, RWDD1, CCDC12, EMG1, RBM15B, RPPH1, CCT8, PSTK, ZEB1-AS1, ST7-OT4, ZNHIT3, CNN1, ZMIZ2, ANKS1A, CHMP1B, ATP6V0B, POLD1, PEX16, LIN54, IRGQ, AIMP1, EEF1AKMT3, HEATR5A,
MDN1, KLHL20, DDX49, GTPBP10, FAM89B, KIF15, SINHCAF, TMEM167B, CDH5, GIN1, TAOK3, EXOC2, PET117, POP4, SPCS3, CFAP263, NDUFA5, CFAP251, SUPV3L1, UXT, KDSR, NPAS4, IFT172, CTC1, NDUFB6,
LANCL2, RPN1, POLR2K, SAMD10, USP14, DYNLRB1, ZFYVE28, MIR153-2, NOC4L, STX18-AS1, RPL10, NR1H2, RPS8, HMGXB4, CLPTM1L, KBTBD4, DCAF1, NDUFS1, NRAS, SNORA52, TEX13A, ACTA1, EP400, CWF19L1, EIF2S2,
RPS26P11, ZNF426, ARPC5, WDR12, MRPL3, RBM42, COPE, CDK2AP2, RAD18, SESN1, ASB2, ZYX, SMPD4, RPL18, ATXN1L, PIN1, SF3A3, COQ7, GSTCD, TMEM127, DUSP5, XPNPEP3, CDK11A, ANXA3, SUN2,
FAM53C, TPM2, MIR3648-1, ZNF576, FMNL2, FBXL18, MTHFSD, PTCD1, DRC8, RPL8, BLOC1S5, MED6, MRRF, KLF7, DGKH, MED16, VAMP4, NPHP1, BCL10, SNRPN, PRRT3, MIR4736, IRF3, HAUS5, VIL1,
TPK1, CCAR2, PTMS, IL2RA, TADA3, PDHB, TAGLN, YARS1, TNS4, PPP4R3A, STK16, ABT1, BET1, SRPRA, ATAD3B, RANBP1, ZSWIM6, VPS28, UAP1L1, PEF1, PACRGL, RBM28, INO80, MIB2, RFC4,
IER5, ZNRD2, ARPC4-TTLL3, GPHN, IRX2, MED23, ZBTB40, MED27, FBXW5, TYW2, NDUFS3, KDM3A, ABITRAM, CCDC85B, CALD1, ABCB10, C8G, ECH1, BATF2, SSNA1, NIPSNAP2, CENPQ, PSKH1, TUFM, ZNF408,
SKIC3, EIF2B1, NR2F1-AS1, INTS12, AARSD1, GALK2, HEXA, SETD3, NELFA, PURB, VWA1, EXD3, RPS6KB2, FAM149B1, PRM1, SLITRK4, WDR13, RBM48, ZNF644, FBXL9P, CIAO3, MYL6, TBC1D14, PPWD1, SEC13,
LARP7, TCF7, DNAJC30, ACYP2, SH3PXD2B, UBR4, SEC22A, MIR4453, STAT5B, GLIPR2, PRRT1, ZNF268, FLNA, EDF1, HACD1, EXOSC4, C1D, MAGOHB, PKNOX1, NFS1, DUS1L, PEX14, NOL10, TOM1, COPS8,
IER2, SSU72, ATF7IP, MFN2, KALRN, ZNF614, SPAG9, AIDA, DLD, TBC1D10B, SVOP, SBDS, CPSF4, COX19, ISG15, SLC33A1, ICE1, PPP1R37, MTERF1, RRP1B, MRM3, EXO1, FBXO45, NAF1, PTN,
ZNF547, WDR45B, NMNAT1, TLCD5, PFN1, HNRNPA1L2, METTL13, PINX1, YIPF2, FDXACB1, NR4A3, DDX55, MTERF4, RRP1, QTRT2, PLEKHG2, ERLIN2, DHDDS, CLPB, PARD6A, CSTB, NUP214, TPR, BANF1, HEXD,
SCAF11, PDCD5, MRPS23, RLF, TCEA1, TIMM13, RNF139, MUL1, RASAL2, MAP3K11, SECISBP2, DTYMK, CCDC191, ABCF2, CDC14B, PRSS27, POMT1, TRMT10C, GALNT4, TRMT61B, TMEM198, ZFP36, SPRYD4, ATP5F1D, TMEM208,
PRR14, DZANK1, DXO, RBM18, NCBP2, SAR1B, SEC16A, TMEM9B, S100PBP, VCPKMT, SNORA17A, TAF11, USPL1, CENPK, PSMG4, MRPS17, CFAP144, SLC39A13, TRMT44, SYNJ2, AK8, U2SURP, B4GALT1, RNASEH1-DT, ORMDL3,
EMC4, STX10, ALDOA, RBSN, TBL3, FDXR, IFT74, MAPKAPK2, RNF141, UBR2, CAMLG, MUS81, WDR4, TUSC3, LRP12, SLC35E1, N4BP1, ZFAND2A, ZNF331, KIAA1143, WDR53, FBLIM1, FKBPL, GSTP1, NAT10,
IQCC, PPAN-P2RY11, THBS3, SLC35F5, GEMIN7, SCAF1, CCDC77, AURKA, CHMP4B, OFD1, BDP1, DET1, NPAS2, CCNB1IP1, CCAR1, TPT1, SLC25A53, HFM1, U2AF1, NDOR1, NPLOC4, FCF1, PPP6C, CHPF, ELP1,
MZF1, YPEL3, SLC9B1, ANAPC2, CPEB3, DYNC2H1, ATG4B, COPS2, RBM17, PDCD6, KYAT1, CEP57, SIVA1, TRMT5, MLST8, RAET1K, TRAPPC10, EFTUD2, TMEM183A, ACAD9, GTF2E1, CARF, FANCD2, TRIAP1, ADAR,
OSBPL8, KRAS, ACTR3, ISCU, FAM32A, EXOSC9, MYO1E, RPS27A, DDX19A, TLE3, PUS10, SERINC5, VPS4B, HOMER1, NOXA1, HDGF, GMPPB, FOS, SPTLC1, HIPK2, MYL9, EEF1B2, HAUS2, CWC25, NDUFAF1,
HDAC6, TBXAS1, ZNF414, ARF5, CEP57L1, METTL1, FEM1A, FBXW9, PIGU, PDLIM7, DSTN, SLC44A1, MRPL4, USP20, TIMCC, MYL12A, CCNT1, GBA1, WDR75, NDUFS5, KCTD16, THUMPD1, RPL32, PHB2, NDUFA10,
MCL1, ZFPL1, GLRX3, KLHL21, PIKFYVE, TMEM123, DUSP2, ACTB, EPRS1, LRRC8A, FIBP, MZT2B, CNOT1, ZNF436, TFPT, DNAJB11, USP42, HPS4, MAGOH, POC1B, DPH3, EEA1, NR2F6, MAP3K13, ACOX3,
RSF1, UFL1, TTI1, GPAM, PLCB3, CNN2, SNRPB2, EMC3, CEP70, NOLC1, LYRM1, RPS15A, MRPS15, RNH1, CA3, SSBP1, NUF2, RCE1, LDB3, ECD, POC1B-GALNT4, CDC16, SPAST, RAB8B, GTF2H3,
KLHL12, FAM86FP, LMF2, CENPW, MIR4505, ZCRB1, AKAP12, GATC, TAF3, HINT3, CAPN13, ZNF205, ADM, RPRD1B, HSF2BP, LIAS, CMTR1, TMEM203, SND1, SNORD51, TSN, PGD, MBTPS2, ZNF165, RSU1,
MRPL44, ANKRD17, FAM76B, BRD3OS, PTOV1, XAB2, CCDC124, ZNF76, RSRC1, RAF1, TRAPPC2B, ARC, PABIR1, GTF3C3, PTGR3, CTDP1, RPL24, CIMAP1B, SLX9, DCP1B, KAT5, ICE2, BYSL, GABARAPL2, PARN,
TMEM222, CNOT7, AP1G1, SNRPA1, SART3, HMX3, POLR1F, C2CD5, RANBP2, RECQL4, GAN, PHF7, PIGG, TOP3B, CYP20A1, EML4, TTLL5, DDAH1, GINS3, NUFIP1, NFIL3, PDLIM5, DCLRE1B, MAPKAPK5, SMARCD2,
HAUS7, SLC25A16, SNORA17B, CCNA2, ZNF805, DYNC2I1, DYNLT2, CDK5RAP2, DDX11L2, ZNF778, KDM8, DCTN5, TCIRG1, NDC80, YIPF5, ZNF93, MYH11, USP30, TAF5L, TSHZ3, NR2F1, KLC4, IKZF2, HIPK1, PTPN11,
ST7, PGBD4, RAB28, URB2, HNRNPA3, ZNF181, TYW1, KCNH2, COX16, RECQL5, AURKAIP1, SAP30BP, DNAAF19, RMDN3, KDM5A, FOXRED1, RANBP9, BCL2L12, NSMCE2, WDR1, LRRC40, TPM1, RPL22, SNAP25, DHRS13,
PUM3, ZNF460, LRRC57, TNIK, TRMT61A, POLA1, ATG16L1, REV3L, TBC1D22A, THAP4, TSPAN2, CCDC86, GRAMD4, CDCA8, EIF1AY, IL32, TSHZ1, RNF7, MIR4727, ZNF628, MORC2, MIR4657, DCTN6, IPPK, SRSF11,
ADPGK, ATF6B, DCAF10, APH1A, FASTKD4, UBA52, METTL4, RNF8, RNPS1, CSTF1, TMEM101, LACTB, TMEM134, MMUT, VPS13D, MRPL16, PWP1, LMBR1, SNHG7, OST4, SNORD105, ZNF3, ZNF133, POLR3F, ZNF706,
PSMB2, MED9, TOR1AIP1, RTTN, TENT5B, ISY1-RAB43, EBF3, CTU2, KLHDC4, PSMD3, UBAC1, RPS7, FOSB, SNORD46, AASDH, PHF20L1, RFT1, IDH3B, RRAS, CDCA5, FBXW7, DYNC2LI1, CCNK, TFIP11, CCDC57,
KPTN, SEPTIN7P2, DDX51, PDCL3, THBS1, MZT2A, DNTTIP1, ZNF140, DIPK1A, BEND5, GLOD4, AP2B1, RAD51AP2, WDR36, PRKRIP1, NCAPH2, PELP1, RPIA, GNA11, RUNDC1, IRAG1-AS1, GRB14, ARHGAP1, LZIC, ISY1,
PRPF31, SNX18, DSC2, BOD1, ST13, NACC1, PFKFB3, TMEM237, SLC25A3, TRMT2A, TBCK, LPP-AS2, TMED3, PPIG, TNKS, UBE4A, ZC3H18, MECR
